Organism: Homo sapiens
Source: Alliance of Genome Resources disease annotations
Evidence codes: IAGP association of genotype and phenotype; IEA electronic annotation

Associated genes (1):
- RPGRIP1L (RPGRIP1 like): implicated via orthology, IEA based on Rpgrip1l (Mmu) | implicated, IAGP PMID:17960139; IAGP

Disease: Joubert syndrome 7
A Joubert syndrome that has material basis in mutation in the RPGRIP1L gene on chromosome 16q12.2.
Identifier: DOID:0111002
Synonyms: JBTS7
Parent terms: is a Joubert syndrome; is a intellectual disability; is a ocular motility disease; is a cystic kidney disease; is a Ataxia
